Organism: Homo sapiens
Source: Harmonizome dataset Allen Brain Atlas Adult Human Brain Tissue Gene Expression Profiles
Set type: tissue
Association: gene-tissue associations by differential expression of gene across tissues
Measurement: gene expression by microarray

High expression (1638):
TK2, NPR3, ASAP3, VASP, MRPL55, MNX1, ST3GAL6, GDPD3, ISOC1, LCP2, PLAT, PPP1R3D, TAPT1, CRYBB1, GLRA1, LOC100288560, TUBA1C, B3GALT4, RABEP2, SPIRE2, ASB6, SLC10A7, WFS1, EIF1AD, ATP2A1,
NF1, CAPN2, HMX1, UTS2, SYT11, RAB3D, PKP3, GNG12, CAB39, C2CD2, ELP3, MIR1915HG, HSPB1, TSPAN33, IMPDH1, CABYR, POLR3G, CTSZ, POMGNT2, TSPAN8, CSE1L, NDUFAF3, HIF1AN, CD151, PDLIM7,
IZUMO2, SLC35F2, SHH, SUSD2, ARMCX6, EPB41L3, ARFGEF1, LMAN1L, MRPS27, ZZEF1, PSMB7, FAM3B, FAM135B, PLS3, PLPP1, ESYT1, OLFM2, SBSPON, AGPS, SSC4D, WARS1, UBQLN1, PSMD8, RNF144B, CHODL,
KMT5A, HSPB6, PRDX6, MMP25, PTH1R, ENTREP3, MPDU1, CAVIN3, NUTF2, CCDC127, ATR, CD59, BRMS1, LIMS3, ITGB1, FLOT1, ZNF541, COTL1, EIF4E2, MCAM, AVEN, SPHK2, ZNHIT1, ANKRD35, ANXA2,
S100A10, TMEM143, TBC1D19, UBE3C, KLC1, FTH1P14, SLC1A7, PTGES, OR2A9P, CRBN, CLCN5, KCNJ14, OCIAD1, ITGA7, PLEKHO2, MTMR6, NDEL1, ANXA2P1, METAP1D, KPNA4, RABAC1, NID1, VPS33A, TTK, YIPF1,
AGTPBP1, TNS1, FAF1, CALCB, MINDY3, WASHC4, PAFAH1B2, DOK1, FLOT2, STAT3, SLC25A51, ZDHHC3, CNBP, LYLDT1, SNX10, ACTR1A, SPTAN1, TMEM176A, AMER1, FRZB, CYSTM1, GYG1, KPNA1, CPEB1, CCDC152,
UCK2, HTRA1, AHNAK2, GPNMB, NLRX1, PCTP, NEFH, PLCD4, CCDC92, TMEM176B, GATAD2A, SH3PXD2B, EMC10, APTX, AR, PSTPIP1, CAPN1, REXO2, LMO1, PRPH, MKLN1, TFDP2, CRACD, STAU1, PSMB4,
NCOA7, FNDC10, POU2AF1, PRSS38, HSPA12A, TADA3, SF3B5, CLPB, HYAL3, UBAP1, THEM6, ROM1, PI4K2A, ANKRD52, RAB11FIP5, SOX7, MAP2K5, PIF1, LCP1, MYO9A, VPS39, SULT2B1, PHLDA2, LGALS1, CPT1A,
PFDN1, SNX12, QPRT, JAK1, FKBP9, PPP2R2B, DENND1B, TDRD1, MMEL1, ATP5F1D, RFXANK, CAST, CFAP46, VPS35, CHAT, PRKACA, PRUNE2, HTATIP2, PSMD13, TMX4, F10, GATD3, BAG3, MPI, PCDH12,
LRPPRC, DPH3, TCEA3, TYRP1, LIFR, NEFL, TXNL1, MPO, PRXL2B, SHC1, APOL2, OGDHL, ARHGAP17, ZMPSTE24, OAZ3, TSPAN31, STK40, RNF26, TNIP1, MYADML2, SENP5, MSRB1, GCAT, LAPTM4B, ESYT2,
TRPV2, IRAK2, ACLY, TLN1, MRPL37, CYB5R3, COL14A1, MAPRE3, SPR, CLDN1, IDH3G, STX4, CC2D1B, KCTD21, SPOPL, TADA2B, FGF1, CCDC126, ATG12, LYL1, GRHL3, PDGFD, UCN, SLC27A6, TMEM132E,
NRG1, XK, ME1, RIOX2, FNDC4, PF4, PYROXD1, ENOX2, TPPP3, SIRPD, VAMP1, DEXI, RUBCNL, BORCS6, GDF6, TFPI, KCNG1, UBE2A, SUDS3, TBC1D5, ADPRHL1, SLC7A14, LITATS1, FAM8A1, CD276,
MSN, CDH12, NEFM, DPH3P1, VAV2, TAS1R1, COPG1, LRRC8A, TBXA2R, SMO, DLEU1, TCTA, SYT3, KPNA5, RFLNA, PIM3, RAB39A, APLN, POGLUT1, SLC39A8, SLC35A4, CAND2, VAT1L, AP1G1, LBH,
MAPKAP1, RHOBTB2, GPX8, FKBP9P1, CCSER2, CAPRIN2, XPOT, CFL2, TTC1, UTRN, KIAA1191, TRMT10A, ALG3, LRRC52, HPN, TPD52L2, KCNK15, ELAC2, SCGB1D1, HDLBP, SPRING1, KBTBD3, ACSL6, MEAK7, TOM1L2,
ERCC6, EIF6, FITM2, LGALS8, DUSP3, FCMR, TBC1D9B, SRPRA, NEBL, SSBP2, KIF21A, TMEM255A, SLC25A20, KCNJ16, METTL22, PSMG2, TIRAP, GFRA1, EBAG9, LGI3, TRIM36, GNA14, ANO6, MYH7B, SCAND1,
OR2A20P, PCYT1B, GBE1, FBXO2, ICAM3, PLA2G1B, ATF5, UBE2R2, INPPL1, GGTLC1, CABP7, SPIDR, SLC13A5, CENPN, RET, LINC00515, SRD5A1, ABITRAM, PEDS1, SLC25A33, DCUN1D5, PIMREG, ADGRD1, JMJD1C-AS1, FUNDC1,
LOC100130331, MAP7D2, HMGB3, ACADVL, TTBK2, CSNK1D, IMPG1, ZFYVE1, SEC31A, SLC25A24, DNTTIP2, CHKA, CHAC1, TRIM14, DNAJC22, SLC20A2, BLVRB, SMAD5-AS1, HSPA4, OR52N4, MAP1B, LIAS, PAPPA, ANKRD9, ALDH3A2,
NSFL1C, NRL, MYO1A, GTF2B, DMRT1, TNPO1, SLC3A2, CALCRL, CCDC160, MT1X, CCNB1, HHIPL1, EHD4, RALA, HSPB7, ITSN2, SLC67A1, DHX37, HOXA7, SOD1, ARL8A, TPD52L1, COX6B1, PRKAA1, PGPEP1,
DISP1, UBXN10, LANCL3, PSMD9, KCMF1, ATP1B2, STK32A, BRF2, FAM187B, TBC1D4, PCMT1, VAC14, UBE2L3, SNHG14, KCNN4, CTIF, OTOS, CALCA, ANO5, EXOC2, GAS6, FADD, CARD9, PCYOX1L, PAX8-AS1,
HMBOX1, PFKP, PPP1R1C, P2RY2, PYGB, NUPR1, FXYD5, RGS19, PPP1R3B, C8orf82, AGPAT5, ASB13, SPIC, RTRAF, SSR4P1, SH3BGRL3, HIC1, SKAP2, TUBA3D, LAYN, MAP2K4, CD99, MCC, E2F1, PFKFB4,
STBD1, OSBP, GLG1, TUBA1B, TMEM167B, NUDT7, HMGB3P6, MAP1LC3B, TCIRG1, PSME4, RTCA, ADAMTSL2, EML4, GGT8P, F2RL2, HSPB8, RBPMS, MAPK3, ENTPD3, FHAD1, LINGO4, SLC19A3, PLEC, IL15RA, UFD1,
DNAJB6, DYNLL1, TIPIN, MRPL38, FZD4, PLA2G5, FAM168A, GMCL1, FBXO42, GPR174, CLYBL, GTF3A, ADIPOR1, PTPN21, ANGEL1, VDR, LRP5L, RGS9BP, TMEM191C, AQP6, IFI27L1, RERG, SLC16A5, GAN, IFI27L2,
NAP1L4, DEGS1, THEMIS2, RECQL5, RXRG, SEMA3A, CA5B, WNT7B, VIPR2, GSTT1, CATSPERT, TMEM204, VDAC2, ZFAND3, ECT2, CD93, PLA2G3, VMO1, TM4SF18, TMEM191A, NDUFV3, RETSAT, CHI3L1, DYNLT3, EXT2,
GPN1, NECTIN2, SCN4B, VCPIP1, GPC1, ACOT13, LOH12CR2, TUBB3, KIF16B, FLII, ATL3, EIF3B, ANKRD29, DIPK2B, PSMD12, SEMA6A, SERPINB9, USP9X, TRHR, TMEM14B, C1S, MFAP4, CLTRN, GGPS1, TMEM184C,
MSANTD3, ANGPT4, MTHFD2, DNAAF19, CC2D2B, VPS4B, LNPK, OR4K1, SHC2, PSMB1, SLC38A5, H1-1, PARP1, SLC38A2, LOC100507530, SDR16C5, PAQR8, MROH5, CARD19, CLINT1, VPS4A, CDH6, PRIMA1, DKFZP434A062, EMB,
RIMKLA, OXNAD1, NTAN1, PTPN23, KNDC1, CYB5R1, STX12, TDRD10, RNF19A, SDHCP2, VMA22, MAST1, CENPU, CCN5, SLC40A1, ATIC, NABP1, GNPDA1, TEKT4, SAMD4A, HOXA4, EMC3, CD34, HPS3, C10orf90,
STK38L, SYNJ2BP, OPA1, RAB22A, CABCOCO1, OSBPL9, COPS3, OR2B2, KANK3, DYNC1H1, OR5K3, PGF, XTBD1, ALDH1B1, MUL1, RRM2B, PXDNL, LEPROTL1, FLJ23867, TMEM120A, MTIF3, LMOD3, AKAP6, SRP14P1, PSMC1,
MT2A, MYL12A, GLRX3, RPP25L, PALM3, CRMA, SHBG, RALBP1, STN1, MTAP, CHAC2, DOCK6, PTGER4P2-CDK2AP2P2, RARRES1, HMGB3P22, VCP, PEX5L, RBX1, MRPL52, CLASP1, CHRM2, EFTUD2, PHKG2, DCTN4, LINC-PINT,
UTS2B, HOXB6, SLC7A1, NRBF2, EIF5A, LTBR, DBX2, IPO4, MRPL45P2, ASAP2, EIF5A2, DYSF, HS1BP3, WEE2-AS1, MAST2, NHSL1, PARS2, SENP2, TMEM207, CRIP1, MANEAL, SNX8, GIMAP5, SNAI3, ARHGEF17,
C1QTNF1, GSTA5, CLEC2B, AMACR, FGF18, SLC10A4, VKORC1, CDA, TRAM1, SV2C, OSBPL6, RERGL, FAM50A, NBAS, LYNX1, EPHA5-AS1, BCAP31, LAMTOR1, SEC61A2, ADRA1A, LOC645166, ALKBH5, PRPF4, SPATA1, PYGM,
MYL12B, GMCL2, ANKRD50, MBNL2, STRADB, WBP2, GSDMD, TMSB4XP8, GOLGA8CP, CPPED1, CPA4, PRKAR2A, ITGB5, CST7, ALKBH6, SIGLEC14, MEIS3P1, MX1, GLRX2, CBX2, KLK15, CNOT11, KLHL12, RPAP1, VPS11,
EML1, MYH10, SLC9A8, EHMT1, NAGA, C1orf226, CDC45, EPB41L1, CNIH1, MT1H, EPHX1, F8, ATP13A2, TXNRD1, GTF2E1, SCFD2, LMO2, LOC732272, BIRC7, HMG20B, EPDR1, ACTB, INSYN2B, PPP1R36, HOXA5,
CEBPG, HCAR1, MAFIP, P2RX6, COPS5, LY6K, SPCS2, FYCO1, UGT3A1, LOC100240735, SSX2B, JCHAIN, TRIM58, C8orf34, CCP110, SNX16, SARDH, LANCL1, NOTCH4, SPECC1L, DTD2, ECE1, LCN12, NOC3L, GAB3,
LRRC8C, CHEK1, SPSB1, TRIP10, GEMIN8P4, ME2, TIE1, MRPL23, STUB1, POU3F2, SLC9A2, SLC25A1, S100A6, C6orf136, MTARC1, CAV1, UBE2H, WDFY3-AS2, TOX4, GOLGA2, EMILIN1, NELFE, RUNX2, MYCT1, LEKR1,
MT1G, MRPS12, GEM, AHCY, ACADSB, PTP4A3, VSIG10, MT1L, TDRD7, B4GALT7, PTPRU, UHMK1, ANO4, AFAP1L1, IL3RA, MYBPC3, AHCYL2, LINC00839, PRCP, TTC39A, LGALS2, TTC9C, HOXB2, MNX1-AS1, HMGB3P1,
SLC7A5, IL20RB, DYNC1LI1, USP14, TEN1, CEACAM1, KCNJ5-AS1, HOXA2, PAQR9, SDHAF2, POM121C, ZBTB3, IL32, BCL2L13, USP5, GPRC5D, NUDT19, C15orf62, PMAIP1, TYR, SMIM14, SKIC3, ABCB1, CIB2, TARP,
SLC9A9, NR3C2, SYT15, LZIC, PITRM1, ROBO4, RAB14, WARS2, ACVRL1, ZDHHC12, ECSCR, TOMM34, INKA1, KY, COQ2, ABCE1, TTC39B, NRP1, PPP1R18, SLC7A6, WDR45, ROR2, ENDOD1, MPZL1, REEP5,
COX15, SLFN5, STING1, PARD3, TES, NOTUM, ROPN1B, AP3M1, MECR, ADCY9, LOC344967, HOXB4, PDE1C, AKR1B10, GLI4, ELOB, ITPRID1, MAP7D1, DHODH, PHF23, SLC31A1, SAMM50, AATF, CDK2AP1, SWSAP1,
PKP1, ASIP, HEBP2, APOL3, PDCD6IP, ERICH2, POLD4, SIL1, WDR62, RSPH14, LOC440934, DYRK3, PLCD1, ACTC1, MYORG, TNFRSF1A, LATS2, PODXL, BLOC1S5, NDUFS7, FLI1, NIPSNAP3A, RETREG2, NHERF2, KCND1,
CBL, PSKH1, PBLD, ACE, TBC1D15, PPP2CA, CALM2, TXLNA, PKM, TUBB7P, SLC29A4, TUBB2B, CD27, ACP2, COMTD1, ADRA1D, PDZD11, TMEM101, CD63, OR13C4, SACK1D, XIST, TTC12, TRIAP1, GLYATL1,
CYTOR, SLC20A1, EPS8L1, ALDH18A1, PPIC, TIGAR, PLAU, ARHGAP36, RWDD2B, RBAKDN, TAFA5, CHPF, ANO10, COX4I2, HDHD2, SLC47A1, ANGPT2, HOXA3, HOXB3, MDFIC, MYL9, CCDC178, TSC22D2, PAM16, SLC2A10,
KRTAP3-1, CAP1, IFITM10, SERTAD1, DNAI3, LINC02381, ALDOB, GRSF1, TAB3, PFKFB3, FAM217A, RACGAP1, HEATR5B, IRX3, MND1, COL3A1, ABTB3, SPA17, GRWD1, CLIC1, TNFRSF10C, DUX4L3, ELOVL4, LIMK1, TFPI2,
PTF1A, RCC2, VAPB, PAX8, TMEM45B, FOXL1, PPIP5K2, CDK2, ACOT11, LDHD, CCNDBP1, PSMC2, ECEL1, PARN, NPHS1, UBE2J1, HTR7P1, MIR1-1HG, HOXD8, FRMPD3, LOC391334, SPP1, RAMP1, VSTM2B, CYP24A1,
PUDP, DDIT4L, TMEFF2, STARD8, REEP1, ISCA2, ZDHHC15, DNAJC13, SCAMP2, APOOL, NADSYN1, STMN2, SLIT2, SEPHS1P4, MRPS14, ASPH, PTPN20, FBLN2, HTR7, USP35, CRELD1, CKMT2, HPS5, UNC93B1, GNG5,
ZSCAN5A, ACAN, CD24, INTS1, LPP, CLIP2, NYAP2, PRKCQ, PRR5-ARHGAP8, SGO2, SLC7A10, THADA, FOXI1, CLIC4, AP3S2, EDF1, UQCR11, FAM86C1P, MXRA7, MCMDC2, LAG3, ZNF517, ELOVL5, AVL9, TEX2,
NIPA1, HMGB4, ENTPD5, GAFA1, IL31, OR2T33, GIMAP7, AFF1, FAM114A1, RORC, SLC7A8, MPPE1, MYO3A, WDR77, BATF2, ARRDC4, NCOR2, KCNMB1, CAPZB, TIMP3, CD109, EDNRA, TNFRSF13C, TM2D1, SLC16A3,
ANKS1A, CES5A, PDZD8, OSBPL8, CDC50A, SPINK8, PGM3, OR1K1, TOR4A, DUSP9, A2M, CORO2A, MX2, CCDC184, LIPT2, TUBB4B, GFM2, MARCHF2, RAB1B, BUD23, HAPSTR1, PAQR5, STAB1, HOXD3, TAF6L,
PDIA3P1, CYYR1, HIGD2B, G6PC3, SYT2, ZNF271P, PIM1, LIAT1, LRRC49, PRKCH, ANKHD1-EIF4EBP3, IPO11, SRC, SLC29A3, TMC5, PRSS12, SLC43A2, ZAR1, ARHGEF5, CHEK2P2, OR5AP2, EXOC6B, MTND4P12, DHCR7, WWP1,
NUDT18, HLCS, PWWP2B, PNKP, HRH4, RHOD, GMPR, SYNM, MBNL1, GMDS, RFPL4A, EIF3M, PPP1R27, TASL, ACVR1, DDX3X, NCKAP1L, PLCD3, WNT11, HARS1, PABPC4L, SCRG1, NIT2, SPART-AS1, NAA38,
ADCY7, COPB2, ATP11C, GARS1, UBR2, TRAPPC3L, EYA2, ZNRD2, UBE2G1, SREBF1, CLCA1, GXYLT2, STK39, KPNB1, XAF1, TMUB1, TUSC2, RPN1, SLC35G3, URM1, SLIT3, GSTK1, ANXA2P3, SLC39A11, GNG11,
TNKS, NAA80, MAPK6, GPC5, HECTD3, OR2T12, UBE4B, CHCHD3, EMCN, TCN2, KYNU, NIBAN1, SLC4A2, ACTR3, CPEB2, MRPS9, SYAP1, SACS, GLYATL2, TIMCC, ADRB2, CFAP119, AKIRIN1, ACAA1, BGN,
HSPA9, MAPKAPK2, CHCHD10, BRAP, CALU, HSPA12B, ZNF837, PTCD2, PYCR2, NKX3-1, EHBP1, THUMPD3, CTTN, RAB39B, EPB41L4A, SLC25A12, PARP12, VANGL1, ZNF20, MSTO1, IMMT, RASSF8, GGT5, RASA1, SERPINB8,
EFCAB3, DET1, RGS3, ATP4B, ALPK1, LARP6, ZDHHC6, MIR646HG, ATP8A2, SDC4, SRARP, FZD2, RPS27L, NNMT, FOCAD, RANBP6, JOSD2, LOC100130938, DERA, KATNIP, PNP, TPM1, MRGPRE, CMPK1, TAP1,
EEF1E1, MFSD6, SCPEP1, PRKAG2, ZBTB7B, RBMS3, SCAMP4, SLC50A1, LIMS1, NEK6, CAV2, SIGLEC17P, ABHD10, FXR1, GPANK1, WWTR1, AMFR, SNRPD3, SLC5A6, SKP1, DDX52, CALD1, GATB, ST6GALNAC1, CSRP2,
IPO8, PTGDR2, RASSF10, SGCD, TMEM60, TAGLN2, GIMAP1, TM9SF3, CHMP6, SLC38A8, NOTCH3, LOC391722, APOBEC3B, PHB1, TANGO2, SENP8, HEY2, ITGB7, NSUN4, GTPBP10, MAP3K1, HTRA3, MRPL46, ATPAF1, SLC52A3,
MT1F, FOXN3-AS1, FMO5, MAP1LC3BP1, CDC27, RAB11B, DAZAP2, LAMP1, RPL13AP17, DCPH1, RHEB, SOX13, GRIN2D, PRMT6, STARD3NL, SIAE, PDP2, GUCD1, UBFD1, CASP5, BLM, CPT2, GUCY1A2, IFT70A, LOC729164,
CD320, LIG1, AURKA, FKBP5, OR2T27, TSACC, MAPRE2, SOD3, WDR83OS, SIPA1, CD164, C1QTNF8, TMEM229A, DENND2A, AP4E1, SGPP2, PCBP1, MFNG, SLC61A1, SPATA2, PTPN6, CYP4F11, TGFB1, TMED5, FAM181B,
PIRT, STIM2, TMEM41B, CLUH, ZBTB42, UGT1A9, BDNF-AS, CETP, BANF1, EDN3, ACSBG1, EIF3CL, CHIA, TNFRSF12A, RBMS1, ANXA5, PEDS1-UBE2V1, TRNP1, RBM42, SLC12A6, FBXL4, SCARA3, NUDT5, PBXIP1, LDHB,
SANBR, DYNC1LI2, MT1B, MVK, LINC01590, SLC38A3, VPS26C, FAM86B3P, ANXA6, FHIP2B, IL21R, PSMB2, LOC401913, BCL6B, EVI5L, PRKX, CEP250, TMEM267, SRPRB, IFT54, LAPTM4A, CCDC102A, GAPDH, AKR1B1, SLC16A1,
MR1, CTAGE4, INTS12, HCG22, EEA1, RAB31, CARM1, SMAGP, MEGF6, PDIA4, NEDD4, TXNDC9, NPEPPS, LGI4, FAM89A, KLF7, PRAF2, STAM, ABCG2, CCDC28A, ADH1C, LGR6, NARS1, LPIN1, MAP9,
OAS2, CAMTA1, CHIC1, PMP22, EDDM3A, LSS, CGB5, NMRAL1, TRMT112, CFAP97D1, CIMIP2A, SLC15A3, TCAF2, FOXC1, CPNE6, FGD3, GLB1, SLC6A13, MFAP3L, TMEM35A, SPACA3, BLOC1S2, ZBED1, SNCG, ANTXR2,
PYGL, CYSRT1, TGFB1I1, CFHR4, FSD1L, UBA52, MXRA5, ESRRG, BOLA3, CDNF, SLC19A1, SPACA9, ALG14, TRAPPC12, LINGO3, CRNN, SLC5A4, ADCY4, ERG, MRPS15, SLC25A43, GAPVD1, PRSS23, FMOD, GLIS3,
TPO, LINC00472, AQP11, XPNPEP2, RRAGC, TM9SF1, SERPINB6, WDR70, RFX4, IL6ST, UBE2O, ZDHHC24, FAM120AOS, PRICKLE3, LILRB2, RXRA, FAM171A1, RIN3, CEP20, HIF1A, ITPR2, CPZ, ANXA7, LOC613038, LIN28A,
AQP1, TKT, OR2A2, ARVP6125, ATP6V0E1, VRTN, GALNT2, ADAMTS7P3, ECPAS, CEP104, AFG1L, SGSH, ST6GALNAC2, ZNF367, CLGN, GPBP1L1, IDH3B, OR2Y1, CEND1, ITPR3, IL4R, HUWE1, DUSP23, SLC7A2, CENPK,
DNAJC1, HEG1, ACTG2, MRPS21, TEX26, TUBB4A, NR0B1, TDH, USHBP1, EGFL7, RNF7, SGMS2, SRPX2, SLC35G1, SLC16A4, SUMF1, MYG1, ABCC1, THAP8, AK2, RCC1L, IER3IP1, INTS14, ISOC2, RHPN1-AS1,
STARD7-AS1, FOXD2, UQCC3, ACTBL2, MPST, MAOA, HEATR5A, SEPTIN9, MPHOSPH10, C19orf38, ROPN1L, SERPING1, FAM120B

Set: hypoglossal nucleus, left
